Tissue retention, Neurogenic niche
Mus musculus, singleCellBase

Papers: Single-cell analysis reveals T cell infiltration in old neurogenic niches
Tissue: Neurogenic niche

Markers, PMID 31270459 (2):
- Itga4 (integrin alpha 4)
- Itgal (integrin alpha L)
